microRNA set: regulation of cardiac muscle cell action potential involved in regulation of contraction (GO:0098909)
Species: Homo sapiens
Database: miEAA, GO Annotations indirect mature

microRNAs (126):
hsa-miR-185-5p, hsa-miR-20b-5p, hsa-miR-548ah-5p, hsa-miR-92a-3p, hsa-miR-106b-5p, hsa-miR-6511b-5p, hsa-miR-329-5p, hsa-miR-194-5p, hsa-miR-548a-3p, hsa-let-7a-5p, hsa-miR-4748, hsa-miR-192-5p, hsa-miR-20a-5p, hsa-miR-4645-5p, hsa-miR-106a-5p, hsa-miR-208b-5p, hsa-miR-651-3p, hsa-miR-124-3p, hsa-miR-4691-5p, hsa-miR-4673, hsa-miR-1261, hsa-miR-6165, hsa-miR-3133, hsa-miR-103a-3p, hsa-miR-557,
hsa-miR-216b-3p, hsa-miR-142-3p, hsa-miR-548az-3p, hsa-miR-197-3p, hsa-miR-4781-5p, hsa-let-7c-5p, hsa-miR-7-5p, hsa-miR-338-5p, hsa-miR-133a-3p, hsa-miR-548e-3p, hsa-let-7b-5p, hsa-miR-93-5p, hsa-miR-4801, hsa-miR-30e-5p, hsa-miR-133b, hsa-miR-507, hsa-miR-26b-5p, hsa-miR-5004-3p, hsa-miR-627-3p, hsa-miR-30b-5p, hsa-miR-944, hsa-miR-92b-3p, hsa-miR-17-5p, hsa-miR-30c-5p, hsa-miR-199a-5p,
hsa-miR-6886-3p, hsa-miR-8485, hsa-miR-4277, hsa-miR-4692, hsa-miR-584-3p, hsa-miR-575, hsa-miR-30a-5p, hsa-miR-25-3p, hsa-miR-5193, hsa-miR-938, hsa-miR-208a-5p, hsa-miR-519d-3p, hsa-miR-31-5p, hsa-miR-766-5p, hsa-miR-34c-5p, hsa-miR-4733-3p, hsa-miR-548ar-3p, hsa-miR-660-3p, hsa-miR-874-3p, hsa-miR-32-5p, hsa-miR-4731-3p, hsa-miR-670-3p, hsa-miR-4517, hsa-miR-6811-5p, hsa-miR-186-5p,
hsa-miR-203a-3p, hsa-miR-30d-5p, hsa-miR-4676-5p, hsa-miR-4791, hsa-miR-1-3p, hsa-miR-873-5p, hsa-miR-1226-3p, hsa-let-7f-5p, hsa-miR-671-5p, hsa-miR-1911-3p, hsa-miR-3171, hsa-miR-107, hsa-miR-3609, hsa-miR-4463, hsa-miR-6749-3p, hsa-miR-223-5p, hsa-miR-5582-3p, hsa-miR-520g-3p, hsa-miR-556-5p, hsa-miR-100-5p, hsa-miR-3973, hsa-miR-4796-3p, hsa-miR-6753-5p, hsa-miR-6884-3p, hsa-miR-1238-3p,
hsa-miR-34b-5p, hsa-miR-4786-3p, hsa-miR-329-3p, hsa-miR-6792-3p, hsa-miR-3201, hsa-miR-3185, hsa-miR-4514, hsa-miR-4722-5p, hsa-miR-484, hsa-miR-520h, hsa-miR-221-3p, hsa-miR-362-3p, hsa-miR-4495, hsa-miR-548f-3p, hsa-miR-3140-3p, hsa-miR-5589-3p, hsa-miR-526b-3p, hsa-miR-511-3p, hsa-miR-21-5p, hsa-miR-15b-5p, hsa-miR-4468, hsa-miR-568, hsa-miR-3157-3p, hsa-miR-4464, hsa-miR-3941,
hsa-miR-4789-3p
